Organism: Mus musculus
Source: CellMarker 2.0
Tissue: Lacrimal gland
Condition: normal

Marker genes (6):
- Acta2 (actin alpha 2, smooth muscle, aorta): experiment (PMID 33730555); single-cell sequencing (PMID 28576768)
- Actg2 (actin, gamma 2, smooth muscle, enteric): single-cell sequencing (PMID 28576768)
- Cnn1 (calponin 1): single-cell sequencing (PMID 28576768)
- Krt14 (keratin 14): single-cell sequencing (PMID 28576768)
- Myl9 (myosin, light polypeptide 9, regulatory): experiment (PMID 33730555)
- Tagln (transgelin): single-cell sequencing (PMID 28576768)

Cell type: Myoepithelial cell, Lacrimal gland
Cell Ontology: CL:0000185
Papers: Defining epithelial cell dynamics and lineage relationships in the developing lacrimal gland. Development (Cambridge, England) 2017 (PMID 28576768) | Exploring the human lacrimal gland using organoids and single-cell sequencing. Cell stem cell 2021 (PMID 33730555)
